Gene list: SM(d18:0/24:1(15Z))
Species: Homo sapiens
Database: Harmonizome dataset HMDB Metabolites of Enzymes
Link: http://www.hmdb.ca/metabolites/HMDB12095
Set type: metabolite
Association: protein-metabolite associations by manual literature curation
Measurement: association by literature curation

Genes (48):
B3GALT5, B3GAT1, B3GNT5, CD1A, CD1B, CD1C, CD1D, CD1E, CPTP, ENPP7, GBA2, GBGT1, GLTP, GLTPD2, GM2A, GPAA1, LBP, NPC2, PIGA, PIGB, PIGC, PIGF, PIGG, PIGH, PIGK,
PIGL, PIGM, PIGN, PIGO, PIGP, PIGQ, PIGS, PIGT, PIGU, PIGV, PIGW, PIGX, PIGY, PIGZ, PLCD3, PLEKHA8, PLEKHA8P1, PSAP, SAMD8, SMPD1, SMPD2, SMPD3, SMPD4
